cellular response to prostaglandin E stimulus
Bos taurus, Gene Ontology annotations

Any process that results in a change in state or activity of a cell (in terms of movement, secretion, enzyme production, gene expression, etc.) as a result of a prostagladin E stimulus.

Identifier: GO:0071380
Parent terms: is a response to prostaglandin E; is a cellular response to prostaglandin stimulus; is a cellular response to alcohol; is a cellular response to ketone
Aspect: biological process
Evidence codes: IBA biological aspect of ancestor; IDA direct assay; IEA electronic annotation

Genes annotated directly (5):
- A0AAF6ZDH4: involved in, IEA
- PTGER4 (prostaglandin E receptor 4): involved in, IBA
- GNG2 (G protein subunit gamma 2): involved in, IDA PMID:18403039
- PTGER2 (prostaglandin E receptor 2): involved in, IBA
- GNB1 (G protein subunit beta 1): involved in, IDA PMID:18403039
